Structure: upper leg
Species: Mus musculus
Database: Alliance of Genome Resources curated wild-type expression
Identifier: EMAPA:17499
Parent terms: is a stylopod; part of leg
Child terms with annotated genes: upper leg mesenchyme (143); femur (949); upper leg muscle (413); upper leg bone (949)
Aspect: anatomical structure
Further genes annotated only to more specific terms: 1382

Genes expressed here (20):
- Adam12 (ADAM metallopeptidase domain 12): (TS24, RNA in situ) PMID:9622634
- Adam19 (ADAM metallopeptidase domain 19): (TS24, RNA in situ) PMID:9622634
- Aldh1a3 (aldehyde dehydrogenase family 1, subfamily A3): (TS23, RNA in situ) PMID:21267068
- Cdh15 (cadherin 15): (TS20, immunohistochemistry) PMID:7605754; (TS22, immunohistochemistry) PMID:7605754
- Des (desmin): (TS20, immunohistochemistry) PMID:7605754
- Fndc5 (fibronectin type III domain containing 5): (TS28, northern) PMID:12112469; (TS27, northern) PMID:12112469
- Gatm (glycine amidinotransferase (L-arginine:glycine amidinotransferase)): (TS23, RNA in situ) PMID:21267068
- Gdf10 (growth differentiation factor 10): (TS23, RNA in situ) PMID:21267068
- Glipr2 (GLI pathogenesis-related 2): (TS23, RNA in situ) PMID:21267068
- Hoxd9 (homeobox D9): (TS23, RNA in situ) PMID:21267068
- Itgb6 (integrin beta 6): (TS23, RNA in situ) PMID:21267068
- Mapk15 (mitogen-activated protein kinase 15): (TS23, RNA in situ) PMID:21267068
- Mbnl1 (muscleblind like splicing regulator 1): (TS24, RT-PCR) PMID:20009516
- Mbnl2 (muscleblind like splicing factor 2): (TS24, RT-PCR) PMID:20009516
- Mmp17 (matrix metallopeptidase 17): (TS22, knock-in reporter) PMID:28926609; (TS20, knock-in reporter) PMID:28926609
- Myod1 (myogenic differentiation 1): (TS23, RNA in situ) PMID:33347679
- Nbl1 (NBL1, DAN family BMP antagonist): (TS23, RNA in situ) PMID:21267068
- Nxpe2 (neurexophilin and PC-esterase domain family, member 2): (TS23, RNA in situ) PMID:21267068
- Tagln (transgelin): (TS28, knock-in reporter) PMID:20428474
- Vwa8 (von Willebrand factor A domain containing 8): (TS28, RT-PCR) PMID:29660410
